Gene set: Abnormal Optic Choroid Morphology MP:0005098
Species: Mus musculus
Database: Enrichr library MGI Mammalian Phenotype Level 4 2024
Set type: genes associated with a phenotype
Resource: http://www.informatics.jax.org/

Genes (10):
Cd46, Cyp4v3, Ccr2, Dtnbp1, Stra6, Prss56, Ints15, CCL13, Serpinc1, Mitf
